GO term: establishment of endothelial intestinal barrier
Species: Macaca mulatta
Database: Gene Ontology annotations
Description: The establishment of a barrier between endothelial cell layers of the intestine to exert specific and selective control over the passage of water and solutes, thus allowing formation and maintenance of compartments that differ in fluid and solute composition.
Identifier: GO:0090557
Parent terms: is a establishment of endothelial barrier
Aspect: biological process
Evidence codes: IBA biological aspect of ancestor; IEA electronic annotation

Genes annotated directly (6):
- F11R (F11 receptor): involved in, IBA; IEA
- RAP2C (RAP2C, member of RAS oncogene family): involved in, IEA
- RAPGEF2 (Rap guanine nucleotide exchange factor 2): involved in, IEA
- TJP1 (tight junction protein 1): involved in, IBA
- TJP2 (tight junction protein 2): involved in, IBA; IEA
- TJP3 (tight junction protein 3): involved in, IBA
